positive regulation of phospholipid transport
Homo sapiens, Harmonizome dataset GO Biological Process Annotations

Any process that activates or increases the frequency, rate or extent of phospholipid transport. (Gene Ontology, GO_2001140)

Link: http://amigo.geneontology.org/amigo/term/GO:2001140
Set type: biological process
Association: gene-biological process associations from curated gene annotations
Measurement: association by literature curation

Genes (7):
ABCA7 APOE ATP8A1 ATP8A2 PRELID1 PRKCD TRIAP1
